Organism: Canis lupus familiaris
Source: Gene Ontology annotations
Aspect: cellular component
Evidence codes: IBA biological aspect of ancestor; IEA electronic annotation; ISS sequence or structural similarity

Genes annotated directly (2):
- AQP1 (aquaporin 1): located in, ISS; IEA
- CUBN (cubilin): located in, ISS

Genes annotated directly: located in, IEA (18):
SLC17A4, LRP2, PLD2, ACE2, CDHR2, SLC28A3, SLC6A18, TRPM6, SLC75A1, CELSR3, DRD5, NHERF1, LIMA1, CD36, SLC7A9, SLC11A2, SLC34A3, CDHR5

Genes annotated directly: is active in, IBA | located in, IEA (8):
- ATP6V0A4 (ATPase H+ transporting V0 subunit a4)
- CYBRD1 (cytochrome b reductase 1)
- GNA12 (G protein subunit alpha 12)
- GNA13 (G protein subunit alpha 13)
- PLB1 (phospholipase B1)
- SLC3A1 (solute carrier family 3 member 1)
- SLC6A19 (solute carrier family 6 member 19)
- SLC9A3 (solute carrier family 9 member A3)

GO term: brush border membrane
The portion of the plasma membrane surrounding the brush border.
Identifier: GO:0031526
Parent terms: is a cell projection membrane; part of brush border; part of apical plasma membrane
